regulation of microtubule depolymerization (GO:0031114)
Danio rerio, FishEnrichr library GO Biological Process 2018

Set type: genes annotated to a Gene Ontology biological process

Genes (12):
spast, camsap2b, camsap2a, map1b, map1aa, apc2, camsap1b, camsap3, map1ab, map1sb, map1sa, camsap1a
